Organism: Homo sapiens
Source: Human Phenotype Ontology gene annotations

Genes with this phenotype in their diseases (37):
- TBX1 (T-box transcription factor 1): 22q11.2 deletion syndrome (ORPHA:567, very frequent); DiGeorge syndrome (OMIM:188400, 8/78)
- POLR1C (RNA polymerase I and III subunit C): Treacher-Collins syndrome (ORPHA:861, occasional)
- POLR1D (RNA polymerase I and III subunit D): Treacher-Collins syndrome (ORPHA:861, occasional)
- NEK9 (NIMA related kinase 9): NEK9-related lethal skeletal dysplasia (OMIM:617022, 2/4)
- POLR1B (RNA polymerase I subunit B): Treacher-Collins syndrome (ORPHA:861, occasional)
- DCLRE1C (DNA cross-link repair 1C): Omenn syndrome (OMIM:603554)
- SEC24C (SEC24 homolog C, COPII component): 22q11.2 deletion syndrome (ORPHA:567, very frequent)
- SKIC3 (SKI3 subunit of superkiller complex): Trichohepatoenteric syndrome (ORPHA:84064, very rare)
- UFD1 (ubiquitin recognition factor in ER associated degradation 1): 22q11.2 deletion syndrome (ORPHA:567, very frequent)
- IL2RG (interleukin 2 receptor subunit gamma): T-B+ severe combined immunodeficiency due to gamma chain deficiency (OMIM:300400)
- ARVCF (ARVCF delta catenin family member): 22q11.2 deletion syndrome (ORPHA:567, very frequent)
- PEX5 (peroxisomal biogenesis factor 5): peroxisome biogenesis disorder 2A (Zellweger) (OMIM:214110)
- ORAI1 (ORAI calcium release-activated calcium modulator 1): combined immunodeficiency due to ORAI1 deficiency (OMIM:612782, 3/6)
- PLXND1 (plexin D1): Common arterial trunk (ORPHA:3384, occasional)
- G6PC3 (glucose-6-phosphatase catalytic subunit 3): autosomal recessive severe congenital neutropenia due to G6PC3 deficiency (OMIM:612541)
- TCOF1 (treacle ribosome biogenesis factor 1): Treacher-Collins syndrome (ORPHA:861, occasional)
- SEL1L (SEL1L adaptor subunit of SYVN1 ubiquitin ligase): neurodevelopmental disorder with hypotonia, poor growth, dysmorphic facies, and agammaglobulinemia (OMIM:621068, 1/1)
- RAG2 (recombination activating 2): Omenn syndrome (OMIM:603554)
- MCM10 (minichromosome maintenance 10 replication initiation factor): immunodeficiency 80 with or without congenital cardiomyopathy (OMIM:619313, 3/3)
- WAS (WASP actin nucleation promoting factor): Wiskott-Aldrich syndrome (ORPHA:906, occasional)
- LTBP4 (latent transforming growth factor beta binding protein 4): cutis laxa with severe pulmonary, gastrointestinal and urinary anomalies (OMIM:613177, 1/4)
- PI4KA (phosphatidylinositol 4-kinase alpha): Combined immunodeficiency-multiple intestinal atresia (ORPHA:436252, occasional)
- GP1BB (glycoprotein Ib platelet subunit beta): 22q11.2 deletion syndrome (ORPHA:567, very frequent)
- TTC7A (tetratricopeptide repeat domain 7A): gastrointestinal defects and immunodeficiency syndrome 1 (OMIM:243150, occasional); Combined immunodeficiency-multiple intestinal atresia (ORPHA:436252, occasional)
- HIRA (histone cell cycle regulator): 22q11.2 deletion syndrome (ORPHA:567, very frequent)
- RAG1 (recombination activating 1): Omenn syndrome (OMIM:603554)
- AK2 (adenylate kinase 2): reticular dysgenesis (OMIM:267500)
- TP63 (tumor protein p63): EEC syndrome (ORPHA:1896, occasional)
- ATM (ATM serine/threonine kinase): ataxia telangiectasia (OMIM:208900)
- NSMCE3 (NSE3 component of SMC5/6 complex): lung disease, immunodeficiency, and chromosome breakage syndrome; (OMIM:617241, 3/3)
- FREM2 (FRAS1 related extracellular matrix 2): Fraser syndrome 2 (OMIM:617666, 1/4)
- POLR3A (RNA polymerase III subunit A): Wiedemann-Rautenstrauch syndrome (OMIM:264090, 1/3)
- COMT (catechol-O-methyltransferase): 22q11.2 deletion syndrome (ORPHA:567, very frequent)
- SKIC2 (SKI2 subunit of superkiller complex): Trichohepatoenteric syndrome (ORPHA:84064, very rare)
- JMJD1C (jumonji domain containing 1C): 22q11.2 deletion syndrome (ORPHA:567, very frequent)
- RORC (RAR related orphan receptor C): autosomal recessive mendelian susceptibility to mycobacterial diseases due to complete RORgamma receptor deficiency (OMIM:616622)
- RREB1 (ras responsive element binding protein 1): 22q11.2 deletion syndrome (ORPHA:567, very frequent)

Phenotype: Hypoplasia of the thymus
Underdevelopment of the thymus.
Identifier: HP:0000778
Synonyms: Small thymus; Thymic hypoplasia; Thymus hypoplasia
Parent terms: is a Aplasia/Hypoplasia of the thymus
